Organism: Homo sapiens
Source: Enrichr library Rare Diseases AutoRIF Gene Lists
Set type: genes associated with a disease
Resource: https://amp.pharm.mssm.edu/geneshot/

Genes (69):
ABL1, ADAR, ADCY9, AGA, ALG3, ANG, ASPM, BCR, BMP4, C3, C5, C6, CHRM3, CPLANE1, CREBBP, CRLF2, CYP11B2, EFHD1, EFNB1, F5, FGF3, FGF8, FGFR1, FGFR2, FGFR3,
FMN2, FOXC1, FOXG1, GAL, GLI1, GLI2, GLI3, HDAC4, HOXD13, IHH, IKZF1, IL23R, KAT6B, KIF7, KY, L1CAM, LARS1, LRP2, MED12, MSX1, OFD1, PAX9, PNKP, POLE, PTCH1,
RUNX2, SAMHD1, SELL, SHH, SHOX, SIX3, SLC25A19, SMO, SNX10, SOX2, SOX3, SRI, SRL, TMEM216, TREX1, TRIO, WDR4, ZEB2, ZSWIM6

Gene set: Bone dysplasia corpus callosum agenesis
